# bronchiectasis

Organism: Mus musculus (genes given as human orthologs)
Source: Harmonizome dataset MPO Gene-Phenotype Associations
Set type: phenotype
Association: gene-phenotype associations from phenotyping studies of knockout mice
Measurement: association by various assays depending on phenotype

A bronchial disease that is a chronic inflammatory condition of one or more bronchi or bronchioles marked by dilatation and loss of elasticity of the walls resulting from damage to the airway wall leading to the formation of small sacs on the bronchial wall and impairment of cilia mobility in the lung. Inflammation of the bronchial wall increases mucus secretion which serves as a breeding ground for bacteria. Bronchiectasis is caused by repeated respiratory infections, immune deficiency disorders, hereditary disorders (cystic fibrosis or primary ciliary dyskinesia), mechanical factors (inhaled object or a lung tumor) or inhaling toxic substances. (Human Disease Ontology, DOID_9563)

Genes (1):
NPAS3

Link: http://www.informatics.jax.org/searches/Phat.cgi?id=MP:0011012
